Organism: Mus musculus (genes given as human orthologs)
Source: Harmonizome dataset MPO Gene-Phenotype Associations
Set type: phenotype
Association: gene-phenotype associations from phenotyping studies of knockout mice
Measurement: association by various assays depending on phenotype

Genes (24):
- NUPR1 (nuclear protein 1, transcriptional regulator)
- CYP19A1 (cytochrome P450 family 19 subfamily A member 1)
- GDF9 (growth differentiation factor 9)
- PCYT1B (phosphate cytidylyltransferase 1B, choline)
- FOXO3 (forkhead box O3)
- CHST8 (carbohydrate sulfotransferase 8)
- GABBR1 (gamma-aminobutyric acid type B receptor subunit 1)
- NOS1 (nitric oxide synthase 1)
- PTGS2 (prostaglandin-endoperoxide synthase 2)
- FSHR (follicle stimulating hormone receptor)
- ESR2 (estrogen receptor 2)
- GNRH1 (gonadotropin releasing hormone 1)
- KIT (KIT proto-oncogene, receptor tyrosine kinase)
- AR (androgen receptor)
- ESR1 (estrogen receptor 1)
- MRC1 (mannose receptor C-type 1)
- ADRA1B (adrenoceptor alpha 1B)
- AFP (alpha fetoprotein)
- VDR (vitamin D receptor)
- FSHB (follicle stimulating hormone subunit beta)
- NPC1 (NPC intracellular cholesterol transporter 1)
- LHCGR (luteinizing hormone/choriogonadotropin receptor)
- DHH (desert hedgehog signaling molecule)
- BGLAP (bone gamma-carboxyglutamate protein)

Gene set: increased luteinizing hormone level
higher than normal levels of LH (Mammalian Phenotype Ontology, MP_0005133)
Link: http://www.informatics.jax.org/searches/Phat.cgi?id=MP:0005133
